establishment of spindle orientation
Mus musculus, Gene Ontology annotations

Any process that set the alignment of spindle relative to other cellular structures.

Identifier: GO:0051294
Synonyms: orienting of spindle; spindle orientation
Parent terms: is a establishment of spindle localization; part of establishment of cell polarity
Child terms with annotated genes: establishment of mitotic spindle orientation (37); establishment of meiotic spindle orientation (4)
Aspect: biological process
Evidence codes: IBA biological aspect of ancestor; IDA direct assay; IMP mutant phenotype; ISO sequence orthology

Genes annotated directly (5):
- Clasp1 (CLIP associating protein 1): acts upstream of or within, ISO PMID:21822276
- Llgl1 (LLGL1 scribble cell polarity complex component): involved in, IBA
- Llgl2 (LLGL2 scribble cell polarity complex component): involved in, IBA
- Map4 (microtubule-associated protein 4): acts upstream of or within, IDA PMID:21822276; ISO PMID:21822276
- Spag5 (sperm associated antigen 5): acts upstream of or within, IMP (occurs in neuroblast (sensu Vertebrata); occurs in cerebral cortex) PMID:22031545

Further genes annotated to more specific terms (41):
- Nsfl1c (NSFL1 (p97) cofactor (p47))
- Pkhd1 (polycystic kidney and hepatic disease 1)
- Spdl1 (spindle apparatus coiled-coil protein 1)
- Ska3 (spindle and kinetochore associated complex subunit 3)
- Inppl1 (inositol polyphosphate phosphatase-like 1)
- Gpsm2 (G-protein signalling modulator 2 (AGS3-like, C. elegans))
- Zw10 (zw10 kinetochore protein)
- Dynlt1b (dynein light chain Tctex-type 1B)
- Nde1 (nudE neurodevelopment protein 1)
- Plk1 (polo like kinase 1)
- Enkd1 (enkurin domain containing 1)
- Fgf10 (fibroblast growth factor 10)
- Itgb1 (integrin beta 1 (fibronectin receptor beta))
- Sapcd2 (suppressor APC domain containing 2)
- Ubxn2b (UBX domain protein 2B)
- Spry1 (sprouty RTK signaling antagonist 1)
- Dctn1 (dynactin 1)
- Ccdc66 (coiled-coil domain containing 66)
- Hdac3 (histone deacetylase 3)
- Ndel1 (nudE neurodevelopment protein 1 like 1)
- Ska1 (spindle and kinetochore associated complex subunit 1)
- Misp (mitotic spindle positioning)
- Numa1 (nuclear mitotic apparatus protein 1)
- Bccip (BRCA2 and CDKN1A interacting protein)
- Htt (huntingtin)
- Ankfn1 (ankyrin-repeat and fibronectin type III domain containing 1)
- Ndc80 (NDC80 kinetochore complex component)
- Cenpa (centromere protein A)
- Pax6 (paired box 6)
- Gja1 (gap junction protein, alpha 1)
- Cdk5rap2 (CDK5 regulatory subunit associated protein 2)
- Mos (Mos proto-oncogene, serine/threonine kinase)
- Gpsm1 (G-protein signalling modulator 1 (AGS3-like, C. elegans))
- Arhgef2 (Rho/Rac guanine nucleotide exchange factor 2)
- Kat5 (K(lysine) acetyltransferase 5)
- Pafah1b1 (platelet-activating factor acetylhydrolase, isoform 1b, subunit 1)
- Ska2 (spindle and kinetochore associated complex subunit 2)
- Mcph1 (microcephaly, primary autosomal recessive 1)
- Mad2l1 (MAD2 mitotic arrest deficient-like 1)
- Mapre1 (microtubule-associated protein, RP/EB family, member 1)
- Spry2 (sprouty RTK signaling antagonist 2)
